hsa-miR-1228
Homo sapiens, Harmonizome dataset TargetScan Predicted Nonconserved microRNA Targets

microRNA 1228. microRNAs (miRNAs) are short (20-24 nt) non-coding RNAs that are involved in post-transcriptional regulation of gene expression in multicellular organisms by affecting both the stability and translation of mRNAs. miRNAs are transcribed by RNA polymerase II as part of capped and polyadenylated primary transcripts (pri-miRNAs) that can be either protein-coding or non-coding. The primary transcript is cleaved by the Drosha ribonuclease III enzyme to produce an approximately 70-nt stem-loop precursor miRNA (pre-miRNA), which is further cleaved by the cytoplasmic Dicer ribonuclease to generate the mature miRNA and antisense miRNA star (miRNA*) products. The mature miRNA is incorporated into a RNA-induced silencing complex (RISC), which recognizes target mRNAs through imperfect base pairing with the miRNA and most commonly results in translational inhibition or destabilization of the target mRNA. The RefSeq represents the predicted microRNA stem-loop. [provided by RefSeq, Sep 2009] (NCBI Entrez Gene Database, 100302201)

Link: http://www.targetscan.org/cgi-bin/targetscan/vert_70/targetscan.cgi?mirg=hsa-miR-1228
Set type: microRNA
Association: target gene-microRNA associations predicted using nonconserved miRNA seed sequences
Measurement: association by computational motif search

Genes (459):
UCHL5, TRPC5OS, INSIG2, COX6A2, RPL36A, LMAN1, PRICKLE1, PRMT6, THUMPD3, ZNF345, PAPPA2, CTCFL, ARHGAP25, DOLK, ANKS4B, MOAP1, VPS13C, DPY19L4, EXOSC3, P4HA2, OS9, THAP1, CRHR2, SSC5D, PRDX2,
VMA22, MAL2, DARS2, BRD3, RABGEF1, IL11RA, EPHX2, PRRG1, PLA1A, PMPCB, NFE2L1, THYN1, LYRM4, FUS, TMEM179, CHEK1, SLC2A5, SRP9, SOCS6, MRTO4, MRM3, BMP7, BTBD18, CBY2, GRHPR,
HOXA4, USP1, ATP11AUN, F13A1, PRCC, C5AR1, HPS3, UBXN4, CADM1, ZNF90, SLC39A8, CD59, CD99L2, RRP7A, ARRDC4, NEUROG2, DHDDS, BORCS8, NBPF3, TBC1D5, NDUFAF4, CHID1, RASA4, C8orf33, UTP23,
MYLK3, SHROOM4, NADK, NBPF15, NBPF14, ASCC3, MRPL42, ETV3L, ATP5MGL, DIP2A, UAP1L1, RPS6KC1, C16orf89, COQ9, TMEM185B, IL6R, ZNF451, BCL2L10, ACTN1, GPR45, KCNJ10, GCM1, MCUR1, PPP1R13B, PCBD2,
OR13A1, RAD52, KRT72, HCAR3, ING4, PNP, SKIDA1, CHRNG, DIAPH1, IFIT2, KLK3, ZNF784, CASP2, LMAN2L, INPP4B, PVRIG, HOXC4, PLAC8, CLIP1, LOC100506688, ZNF709, UTP20, SNAPC1, ASB16-AS1, TOR4A,
ADAMTS4, SYS1, PI4KA, DNM1, TMX4, OTUD5, DNMT3B, FIGNL1, CXCL16, SLC19A4P, ITGA1, TMEM268, TTL, MARCHF9, TSC22D3, TOR1AIP1, IL12RB1, VPS18, SUMF2, DDIT4L, DHTKD1, UBE2K, PPID, EXOSC6, HCAR2,
PLEKHN1, NEURL1B, MRPL44, CYP1A2, PLCD3, PRKACB, FAM153CP, IRF4, SYNJ2BP-COX16, MSRA, PRDX6, BMP8A, CEP41, ADAMTSL5, GPR37L1, FKRP, RNF135, COX16, STXBP5, TTLL4, SHCBP1, KLHL18, TOR1B, RUNX3, AMFR,
NBPF11, PIGW, TMEM68, CTR9, RAB8A, MAB21L3, KIAA1958, KLRD1, SLC6A14, SACM1L, C8orf44, OSBPL7, HORMAD2, LYRM2, DDX52, USP29, FANCE, UBE2D2, CALHM1, MKRN1, MCAM, LRRC69, TRIM7, ATP10A, ZNF501,
BNIP5, FAM90A1, LINC02902, SFXN3, ZNF2, ZNF814, RPL22L1, BID, RFK, SFTPC, SENP5, ZNF554, SOX17, CHST15, PSKH1, MYSM1, SETX, POLR1G, PACRGL, TIMM50, ADD2, EXD1, AHSA2P, RPL37, DGKB,
EDRF1, CCNL2, CLEC17A, RASSF4, NSD2, DEFB118, CXorf38, KCNJ9, CSNK1G3, ARSB, BIRC3, POLR1B, STARD13, WDFY1, KLF15, MYBBP1A, BCL9, CAMK4, GSAP, SPIN3, CNN2, ORAI2, FAM153A, RBP1, L3MBTL3,
PAFAH2, POU2F3, TIMM10B, GPT2, MLYCD, LRIF1, HPS5, ZNF491, MUC21, SEMA3C, TAF8, POPDC1, ETFBKMT, GLRA3, ACTMAP, COL13A1, CLDN10, IGDCC3, BRIP1, RBM19, GRSF1, TANGO6, QPCTL, EIF3C, EIF3CL,
SLC17A4, TNRC6A, SPCS3, SEPTIN6, GTPBP4, NIBAN1, STAM2, PTGDR, FRMD4B, ATP6V1G3, CRIPT, CCDC144NL, PCM1, CD6, EIF1AD, THRB, ORC6, ARIH2, RNGTT, KAT8, SLC48A1, RSPO2, TNFSF11, ZYG11A, FAAP20,
FAM177A1, ZFP64, KANSL3, SPARC, MYO5B, UGDH, SEZ6L, NPC1, STPG4, VPS13B, CHRNA5, PTP4A2, TFE3, ABCB10, OR7D2, LILRA6, POU2AF2, ANK3, ATP1B3, PRND, DTNA, STX7, NRBF2, FTH1, MRO,
LRRC32, SPTLC2, ARHGAP21, MCM4, IMPACT, ZNF367, DHX35, DNAJA2, SH3RF1, BPNT1, TPCN1, SRSF8, HSPA4, WHAMM, TNS3, DPP10, SLC13A2, FLVCR2, SEC62, RHPN2, SLA2, FRA10AC1, IQCE, CEP85L, ARL11,
MSL3, QNG1, RETREG2, BNIPL, PSMD11, ZNF317, NLN, YPEL2, MRTFA, SYNPO2L, EIF4B, CYTIP, LURAP1L, PPCDC, ZFP42, SLC11A2, TRABD2B, NRXN1, COQ7, CARD8, TRAF4, TMEM35A, CCDC9B, ZHX3, PCGF3,
ASNS, FAH, DFFB, EFNB2, MN1, EYA1, MALT1, ADAM28, HMGB2, SLC6A2, NR3C1, LYST, REEP3, SCGN, USP33, NPY1R, PAX7, WWP2, GRIN3A, GAD2, TRPV1, SLC15A1, CEP20, OR51E2, HPSE,
CCR8, MANBAL, ZNF304, UBR7, AP5M1, AP1G1, TXNDC15, PDSS2, PRPF3, ARB2A, PRR34, PLEKHF2, LCORL, CDCA4, TMT1A, KCNJ6, SYAP1, CD1D, TRIM55, ARHGAP42, VEGFD, RNF213, RHD, USF1, ASF1B,
AASDHPPT, PERP, C9, SLC6A20, ALX4, FGD2, NUDT16, NDFIP1, LNX2, GLUD2, SLC32A1, EFNA5, PIN4, SNRNP48, UMPS, UBE3B, PGAM5, RNF19B, FYTTD1, EEF2K, UQCC2, AKAP19, RBM23, TRAK1, GPR4,
NRG1, UCP3, TMEM8B, POMT1, RALA, TASL, DUSP4, RBP3, CHD7
